inositol hexakisphosphate phosphatase activity
Homo sapiens, Gene Ontology annotations

Catalysis of the reaction: myo-inositol hexakisphosphate + H2O = myo-inositol pentakisphosphate + phosphate.

Identifier: GO:0004446
Parent terms: is a inositol phosphate phosphatase activity
Child terms with annotated genes: inositol hexakisphosphate 4-phosphatase activity (1); inositol hexakisphosphate 3-phosphatase activity (1)
Aspect: molecular function
Evidence codes: IBA biological aspect of ancestor; IDA direct assay; IMP mutant phenotype

Genes annotated directly (1):
- MINPP1 (multiple inositol-polyphosphate phosphatase 1): enables, IMP PMID:33257696; IDA PMID:36589890; IBA
